Phenotype: abnormal brain morphology
Species: Xenopus tropicalis
Database: Xenbase phenotype annotations
Description: Any unspecified morphological anomaly of the brain, such as, for example, abnormal shape or colour.
Identifier: XPO:0101801
Synonyms: abnormal morphology of brain

Genes whose perturbation gives this phenotype (3):
- acbd6 (acyl-CoA binding domain containing 6): CRISPR PMID:37951597
- dyrk1a (dual specificity tyrosine-(Y)-phosphorylation regulated kinase 1A): morpholino injection PMID:32467234; CRISPR PMID:32467234
- smc5 (structural maintenance of chromosomes 5): CRISPR PMID:38203602
